Organism: Mus musculus
Source: CellMarker 2.0
Tissue: Spleen
Condition: normal

Marker genes (1):
- Gsr (glutathione reductase): reported as Gr-1; experiment (PMID 11591793)

Cell type: Polymorphonuclear neutrophil, Spleen
Cell Ontology: CL:0000096
Papers: Constitutive expression of macrophage-inflammatory protein 2 (MIP-2) mRNA in bone marrow gives rise to peripheral neutrophils with preformed MIP-2 protein. Journal of immunology (Baltimore, Md. : 1950) 2001 (PMID 11591793)
